Organism: Homo sapiens
Source: LncTarD

Negatively regulated targets (1):
- RASSF1 (Ras association domain family member 1): Cancer, histone modification, cell proliferation(+); PMID 23990798

Targets, other relation (1):
- SUZ12 (SUZ12 polycomb repressive complex 2 subunit): Cancer, interact with protein, cell proliferation(+); PMID 23990798

Regulator (lncRNA or gene): RASSF1-AS1 (RASSF1 antisense RNA 1)
